# seryl-tRNA aminoacylation

Organism: Canis lupus familiaris
Source: Gene Ontology annotations
Aspect: biological process
Evidence codes: IEA electronic annotation

The process of coupling serine to seryl-tRNA, catalyzed by seryl-tRNA synthetase. The seryl-tRNA synthetase is a class-II synthetase. The activated amino acid is transferred to the 3'-OH group of a serine-accetping tRNA.

Genes annotated directly (2):
- SARS1 (seryl-tRNA synthetase 1): involved in, IEA
- SARS2 (seryl-tRNA synthetase 2, mitochondrial): involved in, IEA

Identifier: GO:0006434
Parent terms: is a tRNA aminoacylation for protein translation
Child terms with annotated genes: mitochondrial seryl-tRNA aminoacylation (1)
